# larval development

Organism: Xenopus tropicalis
Source: Gene Ontology annotations
Aspect: biological process
Evidence codes: IEA electronic annotation

The process whose specific outcome is the progression of the larva over time, from its formation to the mature structure. The larva is the early, immature form of an that at birth or hatching is fundamentally unlike its parent and must metamorphose before assuming the adult characters.

Genes annotated directly (1):
- itgb1 (integrin subunit beta 1): acts upstream of or within, IEA

Identifier: GO:0002164
Parent terms: is a multicellular organism development; is a post-embryonic development; is a animal gross anatomical part developmental process
